Organism: Pseudomonas aeruginosa PAO1
Source: Gene Ontology annotations
Aspect: molecular function
Evidence codes: IBA biological aspect of ancestor; IEA electronic annotation

Genes annotated directly (3):
- pheS: enables, IEA; IBA
- PA4181 (hypothetical protein): enables, IEA
- pheT: contributes to, IBA | enables, IEA

GO term: phenylalanine-tRNA ligase activity
Catalysis of the reaction: ATP + L-phenylalanine + tRNA(Phe) = AMP + diphosphate + L-phenylalanyl-tRNA(Phe).
Identifier: GO:0004826
Synonyms: phenylalanyl-tRNA synthetase activity
Parent terms: is a aminoacyl-tRNA ligase activity
